# maintenance of presynaptic active zone structure

Organism: Bos taurus
Source: Gene Ontology annotations
Aspect: biological process
Evidence codes: IBA biological aspect of ancestor; IEA electronic annotation; ISS sequence or structural similarity

A process which maintains the organization and the arrangement of proteins at the active zone to ensure the fusion and docking of vesicles and the release of neurotransmitters.

Genes annotated directly (5):
- BSN (bassoon presynaptic cytomatrix protein): involved in, IEA
- PCLO (piccolo presynaptic cytomatrix protein): involved in, IEA
- ERC2 (ELKS/RAB6-interacting/CAST family member 2): involved in, IBA
- RAB3A (RAB3A, member RAS oncogene family): involved in, ISS
- RIMS1 (regulating synaptic membrane exocytosis 1): involved in, IEA

Identifier: GO:0048790
Synonyms: maintenance of pre-synaptic active zone structure
Parent terms: is a maintenance of synapse structure; is a presynaptic active zone organization
